GO0006402 mrna catabolic process
Rattus norvegicus, miEAA, miRWalk GO mature

microRNAs (1):
rno-miR-1-3p
